Relations of Homo sapiens CLUHP3 in curated interaction databases, through Pathway Commons

CLUHP3 interacts with GSN (IntAct) [PMID 32814053].